# Granulosa Cell Tumor

Organism: Homo sapiens
Source: miEAA, MNDR precursor

microRNAs (12):
- hsa-mir-1184-1
- hsa-mir-124-2
- hsa-mir-124-3
- hsa-mir-151a
- hsa-mir-1972-1
- hsa-mir-203a
- hsa-mir-371a
- hsa-mir-451a
- hsa-mir-486-1
- hsa-mir-509-1
- hsa-mir-663a
- hsa-mir-664a
